Organism: Homo sapiens
Source: Enrichr library DSigDB
Set type: genes related to a drug: targets, kinase assay hits, perturbation signatures and literature links
Resource: http://tanlab.ucdenver.edu/DSigDB/DSigDBv1.0/

Genes (26):
AHR, CYP1A2, TUBB, KLF5, CYREN, STK33, PPARG, ABCB1, TNF, GMNN, AR, NPBWR1, JAK2, VEGFA, HSPB1, STH, ATAD5, TDP1, APP, NR1H4, CD4, ESR1, MCHR1, TUBE1, VDR,
RHO

Set: albendazole BOSS
